# increased transcription-induced DNA damage

Organism: Schizosaccharomyces pombe
Source: PomBase single-locus phenotype annotations

A cellular process phenotype observed in the vegetative growth phase of the life cycle in which the amount of DNA damage occurring as a side effect of transcription in a cell is greater than normal. The number, extent, or both of damage sites may be increased.

Genes whose perturbation gives this phenotype (1):
- cut14 (condensin complex SMC subunit Smc2): cut14+ (wild_type, Knockdown, microscopy) PMID:33153481

Identifier: FYPO:0007518
Synonyms: increased DNA damage by transcription; increased transcription-induced DNA damage during vegetative growth
Parent terms: is a increased DNA damage during vegetative growth
